Angiokeratoma
Homo sapiens, Human Phenotype Ontology gene annotations

Angiokeratomas are hyperkeratotic papules that are characterized histologically by superficial ectatic (i.e., dilated) blood vessels with epidermal proliferation. Clinically, angiokeratoma presents as a small, raised, dark-red spot.

Identifier: HP:0001014
Synonyms: Angiokeratomas
Parent terms: is a Vascular skin abnormality
Child terms with annotated genes: Angiokeratoma corporis diffusum (4)

Genes with this phenotype in their diseases (3):
- FUCA1 (alpha-L-fucosidase 1): fucosidosis (OMIM:230000, 2/2)
- GLA (galactosidase alpha): Fabry disease (OMIM:301500); Fabry disease (ORPHA:324, very frequent)
- MANBA (mannosidase beta): beta-mannosidosis (OMIM:248510)

Further genes annotated to more specific terms (3):
- NAGA (alpha-N-acetylgalactosaminidase)
- AGA (aspartylglucosaminidase)
- GLB1 (galactosidase beta 1)
